Organism: Mus musculus
Source: miEAA, GO Annotations indirect mature

microRNAs (15):
- mmu-let-7d-5p
- mmu-miR-124-3p
- mmu-miR-1a-3p
- mmu-miR-206-3p
- mmu-miR-30a-5p
- mmu-miR-30d-5p
- mmu-miR-327
- mmu-miR-340-5p
- mmu-miR-34b-5p
- mmu-miR-381-3p
- mmu-miR-452-5p
- mmu-miR-495-3p
- mmu-miR-5101
- mmu-miR-539-5p
- mmu-miR-706

microRNA set: neuron recognition (GO:0008038)
